cardiomyopathy, dilated
Homo sapiens, Harmonizome dataset GAD Gene-Disease Associations

Set type: disease
Association: gene-disease associations curated from genetic association studies
Measurement: genetic association by data aggregation from genome-wide association and other genetic association studies

Genes (19):
TTN, CSRP3, TNNI3, HSPB6, IL23R, MYL2, RTN4, TNF, NFKB1, GPX1, PLN, ZBTB17, MYL3, ACTC1, TNNT2, MYH7, TPM1, MYBPC3, BAG3
